Organism: Danio rerio
Source: FishEnrichr library GO Biological Process GeneRIF
Set type: genes linked to the term through PubMed papers that mention both

Genes (13):
- cyp27b1 (cytochrome P450 family 27 subfamily B member 1)
- trim63a (tripartite motif containing 63a)
- foxo1a (forkhead box O1 a)
- vdac2 (voltage-dependent anion channel 2)
- nrxn2a (neurexin 2a)
- vdra (vitamin D receptor a)
- nkd1 (NKD inhibitor of WNT signaling pathway 1)
- smn1 (survival of motor neuron 1, telomeric)
- ppp3ca (protein phosphatase 3, catalytic subunit, alpha isozyme)
- fgf23 (fibroblast growth factor 23)
- cxcl8a (C-X-C motif chemokine ligand 8a)
- hif1ab (hypoxia inducible factor 1 subunit alpha b)
- tpcn2 (two pore segment channel 2)

Gene set: regulation of calcium ion transport (GO:0051924)
